Organism: Homo sapiens
Source: miEAA, NPInter precursor

microRNAs (3):
hsa-mir-411, hsa-mir-194-2, hsa-mir-122

microRNA set: NONHSAG041494
